candidiasis
Saccharomyces cerevisiae S288C, Alliance of Genome Resources disease annotations

An opportunistic mycosis that involves fungal infection of the mouth, throat, skin, scalp, vagina, fingers, nails, bronchi, lungs, heart and brain by Candida species, of which Candida albicans is the most common. Systemic Candida infections are usually confined to severely immunocompromised persons.

Identifier: DOID:1508
Synonyms: candidiases; disseminated candidiasis; moniliases; moniliasis
Parent terms: is a opportunistic mycosis
Child terms with annotated genes: chronic mucocutaneous candidiasis (1)
Evidence codes: IEA electronic annotation

Associated genes (13):
- GCD10 (tRNA 1-methyladenosine methyltransferase subunit GCD10): implicated via orthology, IEA based on Trmt6 (Dme)
- ARF3 (Arf family GTPase ARF3): implicated via orthology, IEA based on Arf6 (Dme)
- AGE2 (GTPase-activating protein AGE2): implicated via orthology, IEA based on CG8243 (Dme)
- CTS2 (putative chitinase): implicated via orthology, IEA based on CHIT1 (Hsa)
- ELA1 (elongin A): implicated via orthology, IEA based on EloA (Dme)
- SKP1 (SCF ubiquitin ligase subunit SKP1): implicated via orthology, IEA based on SkpB (Dme)
- ARC15 (Arc15p): implicated via orthology, IEA based on Arpc5 (Dme)
- GTR2 (Gtr2p): implicated via orthology, IEA based on RagC-D (Dme)
- CCT2 (chaperonin-containing T-complex subunit CCT2): implicated via orthology, IEA based on CCT2 (Dme)
- CDC33 (translation initiation factor eIF4E): implicated via orthology, IEA based on eIF4E4 (Dme)
- SDH8 (Sdh8p): implicated via orthology, IEA based on Sirup (Dme)
- UBX7 (Ubx7p): implicated via orthology, IEA based on CG8042 (Dme)
- SEC13 (GTPase-activating protein SEC13): implicated via orthology, IEA based on Sec13 (Dme)

Further genes annotated to more specific terms (1):
- HOG1 (mitogen-activated protein kinase HOG1)
